Curated Gene Ontology annotations of one organism
Evidence codes: EXP inferred from experiment

triacylglycerol lipase activity (molecular function, GO:0004806)
- Q9P451 (Secreted alkaline triacylglycerol lipase): enables, EXP PMID:12784858

extracellular region (cellular component, GO:0005576)
- mdlA (Secreted mono- and diacylglycerol lipase A): located in, EXP PMID:25051359

Organism: Penicillium cyclopium
